infant-type hemispheric glioma
Rattus norvegicus, Rat Genome Database disease ontology annotations

A malignant astrocytoma that is characterized by receptor tyrosine kinase fusions in the NTRK family, ROS1, ALK, or MET genes, that arises in the cerebral hemisphere and occurs in early childhood.

Identifier: DOID:0081278
Parent terms: is a malignant astrocytoma
Evidence codes: ISO sequence orthology

Genes annotated directly (1):
- Brca1 (BRCA1, DNA repair associated): ISO from ClinVar PMID:19543972
